Structure: SM2R.apa
Species: Caenorhabditis elegans
Database: WormBase anatomy annotations
Description: post-embryonic cell of pedigree SM2R.apa
Identifier: WBbt:0007329
Parent terms: is a post-embryonic cell

Genes expressed here (1):
- dig-1 (Mesocentin): WBPaper00028377
